regulation of heart rate (GO:0002027)
Rattus norvegicus, miEAA, GO Annotations indirect mature

microRNAs (3):
rno-miR-181d-3p, rno-let-7a-5p, rno-miR-1-3p
